Organism: Homo sapiens
Source: Enrichr library Rare Diseases AutoRIF Gene Lists
Set type: genes associated with a disease
Resource: https://amp.pharm.mssm.edu/geneshot/

Genes (29):
PTEN, BMP4, SMAD5, ICAM1, SRI, MAK, APP, GJC2, RHO, TYK2, SOX18, BAD, FOXC2, VEGFC, SFRP1, LBP, PROX1, TNF, CCBE1, FGF10, BMPR2, SHH, SMAD4, CD14, FGFR2,
FLT4, STAT1, C2, FOXC1

Gene list: Hereditary lymphedema type II
